PMC3226388__F3
Homo sapiens, Harmonizome dataset PFOCR Pathway Figure Associations 2024

Mammalian target of rapamycin complex 1 (mTORC1) signaling pathway (Pathway Figure Optical Character Recognition, )

Study: PMC3226388
Link: https://pfocr.wikipathways.org/figures/PMC3226388__F3.html
Set type: pathway
Association: protein-pathway associations extracted from figures in published literature
Measurement: association by literature curation

Genes (9):
TSC2, EIF4B, RHEB, PDCD4, EIF4E, RPS6, EEF2K, TSC1, MTOR
